# pelvic inflammatory disease

Organism: Mus musculus
Source: Alliance of Genome Resources disease annotations
Evidence codes: IEA electronic annotation

A female reproductive system disease that is characterized by an infection of the female reproductive organs.

Associated genes (3):
- Crp (C-reactive protein, pentraxin-related): marker via orthology, IEA based on CRP (Hsa)
- Il4 (interleukin 4): implicated via orthology, IEA based on Il4 (Rno)
- Ptx3 (pentraxin related gene): marker via orthology, IEA based on PTX3 (Hsa)

Further genes annotated to more specific terms (6):
- Casp3 (caspase 3)
- Casp6 (caspase 6)
- Casp7 (caspase 7)
- Casp9 (caspase 9)
- Cftr (CF transmembrane conductance regulator)
- Il1a (interleukin 1 alpha)

Identifier: DOID:1003
Synonyms: adnexitis; inflammatory pelvic diseases; PID
Parent terms: is a bacterial infectious disease; is a Pelvic Infection; is a Adnexal Diseases
Child terms with annotated genes: endometritis (5); salpingitis (1)
